Organism: Homo sapiens
Source: Harmonizome dataset DGIdb Drug Targets 2026
Set type: drug
Association: protein-drug associations by data aggregation and curation
Measurement: association by data aggregation

Genes (8):
- MMP14 (matrix metallopeptidase 14)
- L3MBTL1 (L3MBTL histone methyl-lysine binding protein 1)
- WRN (WRN RecQ like helicase)
- APEX1 (apurinic/apyrimidinic endodeoxyribonuclease 1)
- FEN1 (flap structure-specific endonuclease 1)
- ATXN2 (ataxin 2)
- POLK (DNA polymerase kappa)
- KDM4A (lysine demethylase 4A)

Gene list: CARMINIC ACID
Link: https://dgidb.org/results?searchType=drug&searchTerms=CARMINIC ACID
